microRNA set: negative regulation of telomere maintenance via telomerase (GO:0032211)
Species: Mus musculus
Database: miEAA, GO Annotations indirect mature

microRNAs (50):
mmu-miR-342-3p, mmu-miR-1946a, mmu-let-7i-5p, mmu-let-7c-5p, mmu-miR-3089-5p, mmu-miR-804, mmu-miR-1896, mmu-miR-377-3p, mmu-miR-3085-3p, mmu-miR-709, mmu-miR-876-5p, mmu-miR-5126, mmu-let-7d-5p, mmu-miR-10b-5p, mmu-miR-1195, mmu-miR-292a-5p, mmu-miR-546, mmu-miR-149-5p, mmu-miR-470-5p, mmu-let-7f-5p, mmu-let-7a-5p, mmu-miR-466i-3p, mmu-let-7e-5p, mmu-miR-1961, mmu-miR-3108-5p,
mmu-miR-290a-5p, mmu-let-7b-5p, mmu-let-7g-5p, mmu-miR-136-5p, mmu-miR-10a-5p, mmu-miR-129-2-3p, mmu-miR-1199-5p, mmu-miR-124-3p, mmu-miR-5135, mmu-miR-129-1-3p, mmu-miR-3064-5p, mmu-miR-495-3p, mmu-miR-758-3p, mmu-miR-339-5p, mmu-miR-1192, mmu-miR-98-5p, mmu-miR-3087-3p, mmu-miR-692, mmu-miR-24-3p, mmu-miR-3082-5p, mmu-miR-3470b, mmu-miR-665-3p, mmu-miR-298-5p, mmu-miR-380-3p, mmu-miR-706
